Compounds and their targets, DGIdb
Organism: Homo sapiens

AGATOLIMOD: TLR9 (agonist; GuideToPharmacology)
Benzamide derivative 3: TMEM97 (TTD)
Bicyclo-heptan-2-amine derivative 1: TMEM97 (TTD)
Bicyclo-heptan-2-amine derivative 4: TMEM97 (TTD)
Fused aryl carbocycle derivative 1: TMEM97 (TTD)
Fused aryl carbocycle derivative 2: TMEM97 (TTD)
Fused aryl carbocycle derivative 9: TMEM97 (TTD)
Piperazinyl methyl quinazolinone derivative 1: TMEM97 (TTD)
Piperazinyl methyl quinazolinone derivative 2: TMEM97 (TTD)
Piperazinyl norbenzomorphane compound 1: TMEM97 (TTD)
Piperazinyl norbenzomorphane compound 4: TMEM97 (TTD)
PMID30185082-Compound-28: TMEM97 (TTD)
PMID30185082-Compound-53: TMEM97 (TTD)
PMID30185082-Compound-56: TMEM97 (TTD)
Benzamide derivative 1: TMEM97 (TTD)
Benzamide derivative 2: TMEM97 (TTD)
Piperazinyl norbenzomorphane compound 2: TMEM97 (TTD)
PMID30185082-Compound-14: TMEM97 (TTD)
Bicyclo-heptan-2-amine derivative 2: TMEM97 (TTD)
Bicyclo-heptan-2-amine derivative 3: TMEM97 (TTD)
N-substituted 9-azabicyclo[3.3.1]nonan-3alpha-yl-phenylcarbamate analog 1: TMEM97 (TTD)
N-substituted 9-azabicyclo[3.3.1]nonan-3alpha-yl-phenylcarbamate analog 3: TMEM97 (TTD)
PMID28051882-Compound-Figure9: TMEM97 (TTD)
Aryl azepine derivative 2: TMEM97 (TTD)
Fused aryl carbocycle derivative 3: TMEM97 (TTD)
Fused aryl carbocycle derivative 4: TMEM97 (TTD)
Fused aryl carbocycle derivative 8: TMEM97 (TTD)
PMID30185082-Compound-63: TMEM97 (TTD)
Benzamide derivative 4: TMEM97 (TTD)
N-substituted 9-azabicyclo[3.3.1]nonan-3alpha-yl-phenylcarbamate analog 2: TMEM97 (TTD)
PMID28051882-Compound-XI: TMEM97 (TTD)
Aryl azepine derivative 1: TMEM97 (TTD)
Piperazinyl methyl quinazolinone derivative 3: TMEM97 (TTD)
Piperazinyl norbenzomorphane compound 3: TMEM97 (TTD)
PMID30185082-Compound-27: TMEM97 (TTD)
PMID30185082-Compound-54: TMEM97 (TTD)
PMID30185082-Compound-55: TMEM97 (TTD)
CT1812: TMEM97 (TTD)
ROLUPERIDONE HYDROCHLORIDE: TMEM97 (TTD); HTR2A (TTD)
PB-28: TMEM97 (agonist; GuideToPharmacology)
